Cell type: Myeloid cell, Pancreas, Pancreatic tumor
Species: Mus musculus
Database: CellMarker 2.0
Cell Ontology: CL:0000763
Papers: Epigenetic and Transcriptional Control of the Epidermal Growth Factor Receptor Regulates the Tumor Immune Microenvironment in Pancreatic Cancer. Cancer discovery 2020 (PMID 33158848)
Tissue: Pancreas
Condition: Pancreatic tumor

Marker genes (2):
- Itgam (integrin alpha M): experiment (PMID 33158848)
- Ptprc (protein tyrosine phosphatase receptor type C): experiment (PMID 33158848)
